# FOXD4L6 (forkhead box D4 like 6)

Organism: Homo sapiens
Source: ChEA3 tissue library, cervix
Content: genes co-expressed with the factor in samples of this tissue

Co-expressed genes (300):
RP11-468N14.11, ACTP1, CYP2C18, CALCR, RP11-325O24.1, CATSPER3, RP1-13D10.2, CICP1, FOXD4L1, RPSAP75, RPS17P8, LRIT3, PPIAP1, RPS20P25, TUBB8P6, RP11-361M10.3, RPS3AP40, FOXD4, MRPL40P1, POU3F2, AC007325.3, AC023491.1, RP11-307P22.1, ACTA1, AKR1B1P2,
AIMP2, EIF4A2P3, RP11-183G22.1, RP11-84O12.2, KRT8P31, STIP1P3, PRPF19P1, RPL13AP23, SPANXB1, HSP90AA6P, BRIX1, SAFB, PGK2, DACT2, RP11-42D20.1, RP11-305B6.1, ARMC6, DRC1, GAPDHP25, GAPDHP74, HSPB8, RPS26P55, KIF4B, CT45A1, AC007679.1,
RPSAP49, HNRNPA1P55, SURF6, PPIAP33, NKRF, RP4-595K12.1, PQBP1, HNRNPA1P60, RP11-430C1.2, ALG1L5P, AKR1B10P1, CT45A5, RPSAP11, RP11-137F15.1, GLCCI1, GPER1, PPIAL4D, C5orf22, RPL7AP4, HNRNPA1P64, HNRNPA1P56, PES1, HNRNPA1P11, GAPDHP40, KRTAP4-7,
RPP25, SART1, KRT18P64, EEF1GP1, FGG, RP11-93K22.1, NPM1P42, PPIAP31, CCT5P2, NADK, SULT4A1, KRT18P52, NFYC, RP11-270C12.3, PUF60, GPX1P2, HNRNPA1P30, RP11-399D15.1, MRM3, HNRNPA1P23, LDHAP7, KRT18P2, HSPE1P4, ITPA, TRIM28,
MTARC1, METTL13, MAOB, BYSL, EEF1A1P32, UQCRFS1P1, HNRNPCL2, TMA16P2, ACTR5, KRT18P58, SLC25A5P3, HNRNPA1P38, AIFM2, CCT6P2, DDX31, ATP5F1CP1, SPMIP3, AP000354.2, RPS2P24, RPL7AP71, RRS1, AC012354.8, KRT8P41, TENT4A, CNTF,
STIP1, TOMM40, GAPDHP66, LDHAP3, YWHABP2, RBP4, PELP1, FTH1P7, HOXC12, BMP2, KRT8P45, KRT18P11, SSNA1, FGL1, ARL6IP1P3, SF3A1, RPSAP45, RP1-13D10.3, NPM1P8, HSPB1P1, EIF4A1P7, IMP4, SIX2, REXO4, QSOX2,
HPDL, SAFB2, RP11-219G10.1, DDX39A, DDX49, HNRNPA1P20, RP11-34P1.2, LINC00265-2P, RPSAP39, DDT, CLASRP, SETP4, MTRR, FAM50B, SACK1D, CCT5, KRT8P8, AKR1B1, RP11-69M1.4, TOE1, FGA, FEN1, BASP1, HSPA8P7, HNRNPA1P41,
SNRPCP2, ASCC2, UTP14A, CTD-2054N24.1, CFL1P2, ARHGAP17, SLC35C1, KRT8P36, LHX3, AKAP8P1, API5P1, ZWINT, PRAME, BTBD3, ALPP, RP11-293I14.2, FTH1P21, NSUN2, HNRNPA1P58, TATDN2, STS, RP11-460I13.6, HIRA, MTND6P22, KRT18P55,
LYG1, PRR22, HUS1B, RPL7P59, SAAL1, TBPL2, RP11-173A6.2, RP11-793I11.1, RP11-280O24.3, SRRT, KRT8, CUZD1, NELFB, KRT17P6, NPM1P32, KRT8P51, SUCLA2P1, KRT8P49, ATAD3A, RPS26P54, RHBDD3, KRT18P41, ANKH, KRT18P66, RP11-1134I14.2,
ZNF212, CICP17, UBE2SP1, RP11-126D17.1, CTD-2267D19.4, KRT8P22, HNRNPA1P42, FOXD4L4, PPP1R14BP3, RAC1P5, RBBP6, KRT18P10, HDHD5, SURF2, EEF1A1P36, AC005017.2, DYNC2I2, ABCF1, KRT8P3, UBTF, CLPTM1, AP000351.13, ZMYND19, XRCC6P4, PRCC,
PPAN, RCE1, PSMC3, RPL4P1, KCNK7, CTD-2228K2.1, DYNLL1P2, DUS3L, DOHH, RPSAP61, GLRXP3, RPSAP10, ELAC2, GAPDHP2, GPATCH4, HMGA1P2, ENTR1, RPSAP54, C1QTNF12, KRT18P68, MCRS1, EIF3CL, KRT18P23, KRT8P48, ANAPC2,
ATOH1, GAPDHP16, EIF3B, PGK1P2, NUDC, KIF20A, EXOSC4, HMGN2P41, RP11-19G24.2, DHX9, TIMM22, TYMS, ZNRF3, KHSRP, PHYHIP, KIAA2013, RP11-23B5.2, KRT18P16, NME2P1, NDUFS3, KCNE5, AKR1B1P1, HGH1, PELO, PIP5K1P1
